Relations of Homo sapiens TMOD2 in MSigDB transcription factor motif sets, through Pathway Commons

TMOD2 has its expression controlled by HNF4A; LEF1; POU2F1; ZBTB14.